Organism: Homo sapiens
Source: Enrichr library BioPlex 2017
Set type: proteins that physically interact with the named protein or belong to its complex
Resource: http://bioplex.hms.harvard.edu/

Genes (18):
CCT4 PDCL3 CCT6A CFAP298 CCT3 CCT6B ACAA1 PEX39 PDCL CCT7 PEX13 KLHDC8A CCT5 PSG8 CCT2 TCP1 VBP1 CCT8

Gene list: PEX7
